# mitotic spindle elongation (GO:0000022)

Organism: Caenorhabditis elegans
Source: WormEnrichr library GO Biological Process AutoRIF Predicted zscore
Set type: genes predicted for the term from their co-expression with genes already linked to it

Genes (200):
act-2 ani-1 ari-1.4 athp-1 brf-1 C08F8.3 C27D9.1 C32D5.10 C49F5.6 C50B6.3 C50E3.5 C50F2.2 cbd-1 ccep-97 cdc-25.1 ced-3 citk-2 cpb-3 ctf-4 cye-1 cyk-4 D1044.6 daf-18 deps-1 dgtr-1
dna-2 dnsn-1 drp-1 drsh-1 dsb-2 dscc-1 duo-1 dut-1 ect-2 efl-1 egg-3 egg-4 egg-5 egg-6 ergo-1 eri-1 F23D12.2 F26G1.1 F31F6.1 F33E11.3 F40F8.11 F41G3.6 F46B6.5 F52B5.2 F54E12.2
F56C9.6 gla-3 gld-3 glh-3 glp-1 gon-14 gon-4 gpd-1 gsox-1 gyg-2 H04D03.2 H31G24.3 hat-1 hcp-1 hcp-2 hcp-4 herd-1 him-1 him-17 hira-1 hop-1 hpo-40 hrde-1 hrpk-2 hsr-9
icp-1 ifet-1 ima-1 ima-2 ints-2 ints-7 inx-22 isw-1 K09E3.7 K12D12.5 klc-1 klp-18 klp-19 let-99 lex-1 lin-54 lotr-1 maph-1.2 mbtr-1 mcm-10 mcm-2 mcm-3 mcm-4 mcm-7 meg-1
meg-2 meg-3 meg-4 mel-28 memi-1 memi-2 memi-3 mes-4 mex-1 mex-5 mip-1 mip-2 morc-1 mre-11 mrp-4 msh-6 mut-7 nasp-2 nefr-1 nemp-1 nos-1 npp-10 npp-14 npp-15 npp-21
npp-3 npp-8 ntl-2.2 oops-1 orc-1 orc-4 par-3 pash-1 pgap-1 picc-1 pid-5 pig-1 plk-1 pold-1 pole-1 pqn-59 puf-11 puf-5 puf-6 R09A8.2 R119.1 rad-51 rcor-1 rga-3 rif-1.1
rmh-1 rnp-8 rsa-2 scc-1 sep-1 set-9 sin-3 smc-4 smc-6 smgl-2 snpc-1.2 snpc-4 sqv-5 srgp-1 sumv-1 sun-1 sup-17 T05F1.2 T07C4.3 T22D1.5 T24D1.2 tbc-2 tcab-1 tim-1 top-2
trcs-2 ubr-5 ulp-2 unc-71 usip-1 W03C9.2 W06B4.1 wago-1 wago-4 wdr-5.3 wee-1.3 xnd-1 xpf-1 Y119C1A.1 Y14H12B.2 Y24F12A.1 Y43E12A.3 Y48G1C.8 Y53F4B.9 ythc-2 zif-1 ztf-20 zwl-1 zyg-12 zyg-9
